Organism: Homo sapiens
Source: miEAA, NPInter mature

microRNAs (1):
hsa-miR-1226-3p

microRNA set: ASTL
